Hyperpotassemia and Hypertension, Familial
Homo sapiens, DisGeNET, all sources

UMLS: C2713447
Class: Disease or Syndrome

Score 0.3 or more (10):
- GNAS (GNAS complex locus)
- NR3C2 (nuclear receptor subfamily 3 group C member 2)
- SCNN1A (sodium channel epithelial 1 subunit alpha)
- SCNN1B (sodium channel epithelial 1 subunit beta)
- SCNN1G (sodium channel epithelial 1 subunit gamma)
- STX16 (syntaxin 16)
- KLHL3 (kelch like family member 3)
- WNK1 (WNK lysine deficient protein kinase 1)
- WNK4 (WNK lysine deficient protein kinase 4)
- GNAS-AS1 (GNAS antisense RNA 1)
